# regulation of cilium movement

Organism: Macaca mulatta
Source: Gene Ontology annotations
Aspect: biological process
Evidence codes: IBA biological aspect of ancestor; IEA electronic annotation

Any process that modulates the rate, frequency, or extent of cilium movement, the directed, self-propelled movement of a cilium.

Genes annotated directly (4):
- CFAP298 (cilia and flagella associated protein 298): involved in, IEA
- CLXN (calaxin): involved in, IEA
- DRC2 (dynein regulatory complex subunit 2): involved in, IBA; IEA
- SELENOI (selenoprotein I): involved in, IBA

Further genes annotated to more specific terms (27):
- TTLL6 (tubulin tyrosine ligase like 6)
- TACR3 (tachykinin receptor 3)
- CFAP206 (cilia and flagella associated protein 206)
- ADAM7 (ADAM metallopeptidase domain 7)
- DEFB1 (defensin beta 1)
- CFAP20 (cilia and flagella associated protein 20)
- KIF9 (kinesin family member 9)
- SPINLW1 (epididymal peptidase inhibitor)
- MKKS (MKKS centrosomal shuttling protein)
- OR4M1 (olfactory receptor, family 4, subfamily M, member 1)
- SEMG2 (semenogelin 2)
- A0A5F8AN13
- TACR2 (tachykinin receptor 2)
- TPPP2 (tubulin polymerization promoting protein family member 2)
- BBS4 (Bardet-Biedl syndrome 4)
- PRDM14 (PR/SET domain 14)
- GAS2L2 (growth arrest specific 2 like 2)
- CFAP43 (cilia and flagella associated protein 43)
- CCR6 (C-C motif chemokine receptor 6)
- BBS2 (Bardet-Biedl syndrome 2)
- TACR1 (tachykinin receptor 1)
- CFAP69 (cilia and flagella associated protein 69)
- CATSPER1 (cation channel sperm associated 1)
- TEX101 (testis expressed 101)
- IQCF1 (IQ motif containing F1)
- DNAAF1 (dynein axonemal assembly factor 1)
- CFAP45 (cilia and flagella associated protein 45)

Identifier: GO:0003352
Synonyms: regulation of microtubule-based flagellum movement
Parent terms: is a regulation of microtubule-based movement
Regulates: regulates cilium movement
Child terms with annotated genes: positive regulation of cilium movement (10); negative regulation of cilium movement (3); regulation of cilium beat frequency (11); regulation of cilium movement involved in cell motility (26)
